PFOCR Pathways 2023
Organism: Homo sapiens
Source: Enrichr
Each entry lists genes read from a pathway figure of a published paper.

SRC, CCND1, MYC, HIF1A, MTOR (PMC7432101 F1)
MAK, ACP6, HIF1A, KLF5, LPA, MDM2 (PMC7967251 F4)
CXCR2, WNT5A, FAS, NLRP3, TLR4, IDO1, CXCL5 (PMC7830527 F2)
GCLC, KEAP1, CUL3, RBX1-PS, GCLM, RBX1 (PMC6994339 F1)
OMP, AIRE, SLPI, APOA2, PLLP (PMC7641864 F7)
BAD, STAT3, MAK, BAX, FADD (PMC7193059 F1)
CDK6, BAD, CDK4, PLP2, BCL2, SGK1 (PMC7072214 F5)
ENDOG, BAD, FAS, MAK, BAX, BID (PMC7283441 F1)
GPX4, NCOA4, TXNRD1, SLC3A2, ACSL4, GLS, SLC7A11 (PMC7664917 F2)
ACHE, AANAT, TH, DDC, HDC, TRH, CHAT, GLS (PMC4501067 F9)
CD40, OTUD7B, TRAF3, TRAF2, NLK, RELB, ZFP91 (PMC7601648 F2)
IL22, CSF1, IL22B, IL17F, HIF1A, MTOR (PMC6585451 F2)
MAVS, DSG2, IFNB1, ISG15, DSC2 (PMC7225294 F11)
ROBO4, SRC, SLIT2, ARF6, ROBO1, GIT1 (PMC6620384 F1)
PFKL, HSF1, PMM2, PMM1, GK2, FBP1, FBP2, CS (PMC6909449 F5)
ADSL, GMPR, GMPS, ADSS2, APRT (PMC7176436 F1)
BECN1, ACE, MAK, BCL2, ATF6, ATF4 (PMC7606273 F1)
PLTP, UBC, MMP1, CPT2, ILK, LPL, APOA2, MMP1A (PMC7815415 F5)
PORCN, SRC, JUN, APC, LRP6, LRP5, GRB2 (PMC7730291 F1)
NF1, GRB2, RALGDS, MTOR, TIAM1, RIN1 (PMC7017752 F2)
RHEB, TSC2, EEF2, DEPTOR, MTOR (PMC6962519 F3)
SMAD3, APC, RHEB, RICTOR, MTOR (PMC3784161 F2)
TLR2, IL4, CD4, IFNG, TLR9, CCR6, TLR4, C2 (PMC7379154 F2)
KDM4A, P4HA1, RICTOR, DEPTOR, MTOR (PMC7533892 F5)
CD86, CD4, IFNG, CD80, TLR9, CD28, CTLA4, TLR7 (PMC5301050 F1)
PDIA3, CD4, ALB, IFNG, TAP2, CALR, CIITA (PMC3321808 F5)
GAL, RYR3, NR1I4, SST, CA2, CAT (PMC7909827 F2)
MAVS, TBK1, IRF5, IRF3, TRIM25, CGAS, IRF7 (PMC5578430 F1)
INS2, GARS1, ADSL, GMPS, GART, ADSS2, INS, DHODH (PMC5915462 F1)
UNK, CAT, MAK, GRB2, SAT1 (PMC7699713 F1)
LEF1, VGLL1, TCF4, MMP9, TEAD4 (PMC6966677 F6)
ATF2, INSR, RYK, STIM1, STIM2, AK1, NLK, CDC42 (PMC7686704 F3)
IRS1, PTEN, BRCA2, RICTOR, PDK1, MTOR, NDRG1, MDM2 (PMC6580874 F3)
MAF, MAX, JUN, IGF2, CTCF (PMC7082882 F3)
GSK3B, APC, MYC, PTEN, EGFR (PMC7985549 F1)
SMAD4, PIR, CD14, KLF4, TLR4, CD44, KLF2, BMP6 (PMC7530326 F2)
CD40, VCAM1, CCR5, ICAM1, CCR3 (PMC1774101 F4)
MVK, IDI1, IDI2, IDS, KLHL27 (PMC6955855 F5)
PPM1A, BAMBI, SMURF2, SMURF1, SMAD7, SMAD6 (PMC4128061 F2)
CCL26, CXCL13, IFNA2, IL16, TNFSF13, OSM (PMC4655955 F1)
